Organism: Homo sapiens
Source: Enrichr library Virus-Host PPI P-HIPSTer 2020
Set type: human proteins that interact, or are predicted to interact, with a virus or viral protein
Resource: http://phipster.org/

Genes (50):
- ABCA3 (ATP binding cassette subfamily A member 3)
- TAP2 (transporter 2, ATP binding cassette subfamily B member)
- ABCA6 (ATP binding cassette subfamily A member 6)
- TERF2 (telomeric repeat binding factor 2)
- ABCA1 (ATP binding cassette subfamily A member 1)
- EZR (ezrin)
- ABCC11 (ATP binding cassette subfamily C member 11)
- ABCC5 (ATP binding cassette subfamily C member 5)
- ABCE1 (ATP binding cassette subfamily E member 1)
- ABCG8 (ATP binding cassette subfamily G member 8)
- ABCC3 (ATP binding cassette subfamily C member 3)
- ABCA10 (ATP binding cassette subfamily A member 10)
- ABCA9 (ATP binding cassette subfamily A member 9)
- STAT3 (signal transducer and activator of transcription 3)
- ABCF3 (ATP binding cassette subfamily F member 3)
- ABCC1 (ATP binding cassette subfamily C member 1 (ABCC1 blood group))
- VCP (valosin containing protein)
- SUMO1 (small ubiquitin like modifier 1)
- SUMO2 (small ubiquitin like modifier 2)
- TAP1 (transporter 1, ATP binding cassette subfamily B member)
- ABCG4 (ATP binding cassette subfamily G member 4)
- TK1 (thymidine kinase 1)
- STAT1 (signal transducer and activator of transcription 1)
- ABCG5 (ATP binding cassette subfamily G member 5)
- UBC (ubiquitin C)
- ABCA13 (ATP binding cassette subfamily A member 13)
- ABCC8 (ATP binding cassette subfamily C member 8)
- ATM (ATM serine/threonine kinase)
- RAD23B (RAD23 nucleotide excision repair protein B)
- ABCB11 (ATP binding cassette subfamily B member 11)
- UBD (ubiquitin like modifier D)
- BRCA1 (BRCA1 DNA repair associated)
- GSK3B (glycogen synthase kinase 3 beta)
- SRC (SRC proto-oncogene, non-receptor tyrosine kinase)
- FN1 (fibronectin 1)
- ABCC9 (ATP binding cassette subfamily C member 9)
- CDK2 (cyclin dependent kinase 2)
- ESR1 (estrogen receptor 1)
- ABCF2 (ATP binding cassette subfamily F member 2)
- ABCC6 (ATP binding cassette subfamily C member 6)
- CFTR (CF transmembrane conductance regulator)
- ABCB4 (ATP binding cassette subfamily B member 4)
- GRB2 (growth factor receptor bound protein 2)
- ABCC10 (ATP binding cassette subfamily C member 10)
- MSH2 (mutS homolog 2)
- CSNK2A1 (casein kinase 2 alpha 1)
- ABCA8 (ATP binding cassette subfamily A member 8)
- ABCA7 (ATP binding cassette subfamily A member 7)
- ABCA5 (ATP binding cassette subfamily A member 5)
- ABCG1 (ATP binding cassette subfamily G member 1)

Gene set: Human adenovirus 65 pIVa2
